# ameloblast differentiation

Organism: Canis lupus familiaris
Source: Gene Ontology annotations
Aspect: biological process
Evidence codes: IBA biological aspect of ancestor; IEA electronic annotation; ISS sequence or structural similarity

The process in which a relatively unspecialized cell acquires specialized features of an ameloblast, a cylindrical epithelial cell in the innermost layer of the enamel organ.

Genes annotated directly (5):
- ENAM (enamelin): involved in, IBA; IEA
- PKP1 (plakophilin 1): involved in, IEA
- TJP1 (tight junction protein 1): involved in, ISS
- NTF4 (neurotrophin 4): involved in, IEA
- ASCL5 (achaete-scute family bHLH transcription factor 5): involved in, IEA

Identifier: GO:0036305
Parent terms: is a columnar/cuboidal epithelial cell differentiation
